Organism: Caenorhabditis elegans
Source: Alliance of Genome Resources disease annotations
Evidence codes: IEA electronic annotation

Associated genes (8):
- ctsa-1.2 (Serine carboxypeptidase ctsa-1.2): implicated via orthology, IEA based on CTSA (Hsa)
- ctsa-3.2 (Serine carboxypeptidase ctsa-3.2): implicated via orthology, IEA based on CTSA (Hsa)
- ctsa-4.2 (Carboxypeptidase): implicated via orthology, IEA based on CTSA (Hsa)
- ctsa-3.1 (Serine carboxypeptidase ctsa-3.1): implicated via orthology, IEA based on CTSA (Hsa)
- ctsa-4.1 (Serine carboxypeptidase ctsa-4.1): implicated via orthology, IEA based on CTSA (Hsa)
- ctsa-1.1 (Serine carboxypeptidase ctsa-1.1): implicated via orthology, IEA based on CTSA (Hsa)
- ctsa-2 (Carboxypeptidase): implicated via orthology, IEA based on CTSA (Hsa)
- Y16B4A.2 (Carboxypeptidase): implicated via orthology, IEA based on CTSA (Hsa)

Disease: brain small vessel disease 6 with leukoencephalopathy
A brain small vessel disease characterized by central nervous system manifestations, including migraine, stroke, transient movement disorders, gait disturbance, and progressive cognitive decline that has material basis in heterozygous mutation in the CTSA gene on chromosome 20q13.
Identifier: DOID:0061236
Synonyms: brain small vessel disease 6; BSVD6; CARASAL
Parent terms: is a autosomal dominant disease; is a brain small vessel disease
